Organism: Homo sapiens
Source: ChEA3 tissue library, retina
Content: genes co-expressed with the factor in samples of this tissue

Co-expressed genes (300):
ZNF552, ZNF235, PANK2, ZNF8-ERVK3-1, ZNF749, PSMD10P1, TOP3A, RP11-22B10.3, JADE3, GCNT7, ASXL1, DHX33, MCM8, RP11-75A9.3, RPL7P57, RP1-37M3.8, ACTR5, VHL, ZNF343, LRP5L, TTI1, ZNF320, GNL3L, ZNF69, GJC1,
ASLP1, PHF6, ADAT1, RGL4, SMC1A, CDK12, UHRF2P1, ZNF551, GART, CTD-2522E6.4, OGT, RBL1, CTPS1, YES1P1, NUP50, CTD-2553L13.7, CASK, NONO, TIMM9P2, ZFP64, MED14, SERPIND1, POLG2, ZNF137P, AP000347.2,
MTND4P32, NDUFA9P1, RP11-231N9.1, ZNF587, DDX52, OTULIN, FERP1, MTND1P32, ADNP, AIMP1P1, SMYD4, TGIF2, PTRH2, RALGAPA2, ANKFY1, RP3-408N23.4, METTL16, RIMKLBP1, PABPC1L, WDR70, AL356585.1, AL356585.2, ZNF207, BLTP2, EREG,
CTD-2331H12.8, PRR14L, TTC28, AC002075.3, HOXC9, EIF3FP1, RP11-11M20.2, NSUN2, PPP4R1L, RP4-620E11.4, ICE1, AC109631.1, SFTPA1, NDUFA3P1, RBPMSLP, HIP1, SMG1, PLEK2, SH3GL1P1, BRI3BPP1, ZNF8, DROSHA, MED12, RP11-429A20.2, LRRC37A4P,
SSH2, HOXD9, RPL12P11, PBX4, FERMT1, SMG1P1, ZNF845, FDX1P1, RP11-686G8.1, ZNF587P1, NPIPB4, MCTS2, HOXD11, KNOP1, TICRR, MTND5P26, CASP2, SS18, ACTL11P, METTL21AP1, SLC16A5, STK4, MCM3AP, SP1, TSPAN18,
RBM41, BRIP1, ZNF182, ZNF45, RP5-1049G16.4, ZBTB35, NUP155, HAVCR1, HOXD10, AIMP1P2, CDC42P1, H2AB3, PIAS2, NFU1P2, ZNF417, RP11-403E24.1, RP1-315G1.1, RPS3P2, PHACTR4, LIG3, RPL23AP2, HAUS5, SMAD4, RP11-252A24.2, CLDN1,
RAB11FIP1P1, DUXAP9, C20orf144, HDAC8, GPRC5D, DIDO1, BNIP3P39, RP11-164H5.1, RPS5P2, SFTPA2, TIMD4, RP11-15H20.8, RFWD3, DNAJB6, HMSD, COX6B1P3, PIGL, RP11-87N3.6, RP11-391L3.5, ZNF121, COX6CP1, SFN, KLHDC4, BNIP3P40, PDZK1IP1,
PAX2, C18orf54, FAM156A, DDX3P1, XRN2, SF3B3, RBBP9, PRDM15, CTA-246H3.11, TRIO, RP13-492C18.2, PAX8, TTPAL, RBM39, TNFSF18, RCC2, AHCY, AC013444.1, ZNF530, RAB3D, RBM12, RP11-365D23.4, QTGAL, PSORS1C2, ZNF460,
ZNF81, RP11-1029M24.4, RPRD1B, ITCH, IRAK2, MORC2, CLCN5, ADGRG6, RPL31P58, AC009120.3, AADACL2, MYBL2, AC013467.1, LAMB3, MRPL42P6, USP31, AL589743.1, PISD, RAPGEF3, MYO19, IL17C, NFATC2IP, WDR59, TTLL3, CXCL2,
PCNT, FLCN, SERBP1P4, CGAS, KLRC3, ATP7A, VWDE, AL590762.10, FIGNL1, AC007919.19, KRABD4, CCL20, SLC37A3, MTMR12, HMGB2P1, LIG1, CSNK2A2, ZFP69B, RALGAPB, RHOF, TRA2B, HNF1B, RP11-467P22.5, SPIN4, YBX1P8,
SHH, RARRES2P6, NFAT5, GCNT1P1, CARMIL1, MTCYBP32, NOTUM, HELZ2, KLRC2, E2F1, ZNF813, MORF4L1P5, ZNF586, FGD6, HOXD8, CDCP1, ZNF227, BTF3P6, TRRAP, HDAC1, TNF, AC013410.1, ZNF266, RP11-758B24.1, TAF4,
SLX4, MOCOS, RP11-191L9.5, ARHGEF34P, RP11-356I18.1, JTBP1, HIGD1AP16, SPDYE2, BRD9, MTMR8, CARS1P2, CCNJP2, DUXAP8, RBBP8P1, RPS3P1, HEATR6, TYMP, TCL1B, CCNF, RESF1, SLCO4A1, CD40, WSCD1, PLCXD1, EPN2

Transcription factor: ZNF587B (zinc finger protein 587B)
